Organism: Mus musculus (genes given as human orthologs)
Source: Harmonizome dataset ChEA Transcription Factor Binding Site Profiles
Set type: transcription factor binding site profile
Association: gene-transcription factor binding site profile associations from low-throughput or high-throughput transcription factor functional studies
Measurement: association by data aggregation

Genes (873):
MYO6, WDR74, TBCC, SRBD1, PPA2, SYS1, CSTF2, ESAM, PCDHB16, HMG20A, MPHOSPH8, IL6, CST3, EGFL7, PFKFB3, PDLIM1, CCNT2, THBD, DOCK8, ABCD3, CLNK, GPRC6A, ORM1, AP1G1, S100A1,
ASPH, TEK, PAICS, PRKCI, NFIB, RAP2B, NEXN, ROBO2, FEM1B, LATS2, TEX2, FBXL14, VANGL1, ABHD4, AJUBA, ZMYND11, ID3, HK2, FOLR1, INSIG2, SSTR4, GADD45G, SLC25A17, TOR1AIP2, TRAM2,
CCNL2, LIM2, CHIC2, MMAA, SNRPD3, ADRB3, CCDC63, GPR146, TAF7, ALPK3, C9, SLC23A1, MED13L, TMEM218, PLEKHA2, SUV39H1, POLR2M, WNT4, LPAR6, PODXL, USP13, PGM1, LYPLA1, DNAAF9, ANK2,
SLC34A2, SLC36A4, KLB, ZNF697, EGF, NR5A2, COA4, PAM, PROS1, UBL3, UBALD2, FST, DSE, LOXL2, RAB7A, RYBP, CLTC, FOSL2, RAP1A, TBC1D15, RFXAP, CLCN5, BAG2, NUDT4, CDCA7,
ELMOD1, NUB1, ELOC, MAP3K1, ASAH1, ADAM19, SOWAHB, GCNT1, GSTM5, MRPS31, ZNF563, RAB3IL1, PRKCB, PDE1B, AGPAT4, BNIP3, SPA17, DRAM2, CABLES2, SOAT1, FBXO6, FIGNL1, SLC25A33, GPX7, PRKCE,
HOXA1, SPOCK1, APOBEC3B, ZFAND5, FGF10, PLEKHF1, SDC4, DDAH1, ELOVL1, ACVR1, SLC43A3, HSPE1, CPA2, ARL8B, CASQ2, RNF112, NID1, TOX4, DRAM1, PTK6, AQP11, OPA3, ADD1, RUFY3, RNASE6,
TRIB1, PTP4A2, COMMD10, ASXL2, C1orf21, POLK, POU2F1, GATA4, B4GALT6, MRO, CDK5R1, DMRTA2, VMA22, LEAP2, BLOC1S4, BCL2L1, HES1, GATA6, TBX19, MRPL45, HS6ST2, STMN1, MTTP, EDA2R, FBXW7,
RBPMS, NCAPH, CUL1, CDC6, SNRNP48, KLF3, RACK1, IPMK, STIM1, TNRC18, ITSN2, DDX3X, TSPAN9, DYNC1H1, CYP4X1, ARGLU1, GBP5, PNMA1, KCNB1, NCKAP1, EDA, ORC6, AP1S1, IRGC, CPSF3,
MYO3B, HNRNPAB, DPM1, BEND6, CAT, EMB, NFIA, P4HA2, MYH7, NPAS2, GTF2A1L, PKIA, CDK2, LGALS3, CDKN1B, HYCC1, TMEM86B, MTSS1, ZC3HAV1L, FSCN1, ATP6V1G3, STRA6, PTH1R, TLR4, TCF21,
PCDHGA6, E2F1, KLF5, ERBIN, SLC43A2, RND2, VAMP8, OR8B8, RNF24, TNKS, FBL, ERLIN2, DCAF1, VGLL1, DHX35, UBE3C, FHIP1A, L3MBTL3, CIAO2A, CALD1, ADGRL4, PRSS23, ZBTB16, SOCS3, JAK2,
PPP1R16B, SDAD1, RBBP5, N4BP2, SPON2, SOX7, PDE3B, SPTBN1, FERMT2, NPTXR, SUSD3, RGL1, ARID3B, STAG1, SPNS1, GPC6, SCGB3A1, SETD5, CA4, ZFHX3, EZH2, FAM161B, ASXL1, CPEB2, RAB21,
PPM1D, SLC25A36, GSTA4, RCN1, ADPRHL1, PDE6C, BNIP3L, RBBP7, RGN, FABP12, RIPK2, UBE2D1, RETREG1, NREP, CHMP4B, RAB17, TTK, SESN3, EFNB1, APLP2, LYRM1, SEC14L1, RDM1, AAK1, COL27A1,
RNF170, RNF38, SLBP, P4HA1, RET, NCK2, KCNIP4, MAFK, PNRC2, CEP120, NELL2, PELO, FBXO34, ARHGEF40, MCM10, FOXE1, CPOX, BCAT2, PLAT, STAT3, VCPIP1, CA8, AIMP2, MAPRE2, KBTBD3,
SMAD5, ZDHHC15, FAHD1, IL6ST, STX5, KRT18, ECT2, CUEDC1, UBE2E3, SLC2A1, AEBP2, ENPEP, STOML2, ZSWIM5, AQP8, RHOQ, MAP2K4, SPINK1, TMEM140, FGF7, MSH6, PLET1, QSOX2, LIN28A, BCAM,
DHRS13, CARHSP1, CTSA, TPP2, TCERG1L, OXR1, TRIM25, UBB, LAMA4, CCDC50, NSMAF, IGF2BP2, DPP4, SORBS3, MMP13, PDGFRA, UNC5B, APOC1, SELENOI, UGT2B7, SESN2, AARD, PRXL2A, S100G, ZNF184,
PPP1R2, MSANTD4, TSN, ZMYND8, HIVEP1, PIGR, FGFR3, NDRG2, FGD3, PKD1L2, VSTM5, TCEAL8, NEK7, VIT, STXBP6, SMIM14, CMTM7, TMEM9, HACD4, OR51M1, ALDH6A1, RPL31, CREB3, KCNA3, CLCN2,
SHOC2, IRF2BPL, ATP5MC2, MSRA, GADD45A, CCNA2, CCN2, FBXO15, SH3PXD2B, ORMDL3, ARHGDIB, FANK1, OGT, ACP1, LIPG, AKAP8L, LHFPL2, FGD4, GBX2, DRC8, COL4A1, SNX30, ABCC5, GTF2H5, ENAH,
RNF43, SLX4IP, SMOC1, BTG2, HOMER2, CACNA1D, EFNA4, NEURL1B, BLTP3B, AHCTF1, PPM1A, WHAMM, STK38L, STARD4, PTPN12, NMT2, KLHDC3, TOP1, TMEM71, FGFR4, WIPF2, MVB12B, YAP1, TBL1X, ITM2B,
CLRN1, SSBP3, SLC44A3, TFPI, RANBP9, GNA13, IP6K2, SOX17, RAD52, KIF21A, GIPC2, MCHR1, SLC39A8, DAB2, NPHP3, PDX1, KDM2B, CTTNBP2NL, NRF1, GCNT2, STX3, GNG5, AGR3, BACH2, CLIC6,
DUSP9, TIMELESS, MAP3K20, RNASET2, SEC62, FCRL1, CXCL11, HNRNPC, MYCN, SLCO4C1, BTC, SPART, TTR, GTF3C6, SOX5, CAMSAP3, RFK, TRMT10A, MICU1, BAIAP2L1, EHD1, PDIA5, HMBS, UTRN, GAB2,
MSGN1, LRRC56, RBMS2, PYCR2, GORASP2, ZSWIM3, MAPK1, ZNF282, UOX, DEK, NTN3, PLAUR, KCNC1, ARHGAP12, USP53, ARFGAP1, SEMA4G, SREBF1, GHR, BEND5, AHDC1, ALOXE3, LTA4H, GPR183, TMCO1,
MKLN1, PTPN14, KCTD9, EIF5, USP3, CERS5, SECTM1, DSTN, SASH1, KCNQ5, PRDX6, CASTOR3P, TFE3, CCDC157, SULT1E1, PPP2CB, ZFP42, MBTPS2, BMP2K, CEBPB, NGLY1, EDN1, LAMB1, ANKRD1, ALDH1A1,
CTPS1, CYS1, CELF2, PKN1, NKX2-1, C3AR1, CDKN2A, NKAP, ARID5B, NCOA4, PLK2, AMBP, TIGAR, MUC6, FAM168A, TLCD5, HMOX1, CCDC120, VSIR, OIT3, ZFP62, BBX, FAM53B, NID2, MED6,
MTPN, SPSB2, RLIM, ANLN, KLHDC10, SULF1, MYBL2, PRDX1, COL1A2, EDDM3B, SHISA3, PHLDB2, BAALC, BCL10, PIK3CB, LRIG3, DOK2, LPIN1, NKG7, NUAK1, SLC46A3, C11orf58, CDK19, SALL1, ME2,
LAMA1, CYP4V2, TARS1, RGS4, IRF2, TRAPPC13, PARD6B, TBC1D1, TSPYL1, PNRC1, REEP1, VPS26C, TMEM168, TSPAN8, ETF1, CLCN3, TTC34, FCER1G, LEPROT, DENND2A, PDE8A, SYNCRIP, RELT, GJA1, POLG,
PTPA, HAUS7, RPS6KA6, SNX2, FNIP1, MYRIP, PER2, GNPTAB, PRRC1, NRXN2, WEE1, ANKFY1, SPSB1, SALL4, SLC39A14, COL4A2, EML4, MINPP1, TMEM245, ABT1, PRPS2, DYRK3, FNDC3B, UQCRFS1, F3,
LRRC36, PGK1, CERS6, RPIA, RCBTB1, YTHDF3, PCNX1, TBX3, ARHGAP28, TMC7, OTUD7B, IGSF11, FKBP1A, PPP1R10, KLF6, KRT23, WDR45, MSX2, TAGLN2, WBP4, NADK, LRP4, ELF3, MEIS1, TBL1XR1,
TIMP3, ARHGAP17, B4GALT5, NHEJ1, SLC38A2, LITAF, LRRC39, VAMP4, KCNK13, TMEM144, TNFRSF1B, IRX5, KTN1, SPRY2, WARS1, NFATC2, BTN2A2, OR2H2, PRAG1, REEP3, NSUN2, OSBPL6, HEY1, SLC44A1, ZNF585A,
FBXL19, DNAJB6, LSM8, ZBTB39, MAP3K2, RABGAP1, SH2D4B, RAB5A, ACTL9, LGI4, NFYA, FGF3, H2BC4, EEIG1, CDC7, STARD13, ELOVL5, BMPER, PM20D2, FOXE3, KRT13, IGSF6, CCDC186, METTL21A, UAP1,
MRPS17, PCMTD2, KCNH2, RAB11FIP5, FCGR2A, EHBP1, PTBP3, CIMIP2C, PRRG4, RNASE4, BUB1, UBE2H, STK3, UBE2J1, SIX1, PKM, PURA, EFNB2, C11orf52, ADPGK, UGT2B10, PARP16, SLC7A6, MPZL2, LDB1,
SARNP, RAB30, AKR1B10, NF1, ATP6V0A1, WNK1, FOXC1, SFT2D2, APTX, CITED2, CA2, IDO2, DHRS3, SFTPD, PPP1R9A, SLC12A6, LRRC61, ETS2, TRIM28, DENND4A, NOSTRIN, TNFRSF21, KLHDC1, QARS, PLSCR1,
PMM2, TBR1, IVNS1ABP, POLR2H, STIL, KIFC3, METTL21C, CLN8, TCF15, MAP3K3, INSRR, ITGA3, PCYT1B, B3GNT5, SH3BP4, DNASE1, EFNA1, HMGN5, HABP2, RABGGTB, ARFIP2, ELAVL4, MASTL, WWC2, NHERF4,
PLEKHA6, SUPT4H1, SP1, FRZB, LRPAP1, FHAD1, SPRED1, ANKH, ZBTB37, CHMP7, NDFIP1, RRN3, CHEK1, PLEKHG3, CNN3, SEC24B, IFNK, NEFL, PDE4DIP, UCP2, LIPH, HRG, RPS20, PITX2, CFAP95,
CARNMT1, PTP4A1, RARB, ASNS, SERPINH1, SUCLG2, RHOF, VPS4B, TLN1, CCN1, MSH5, SLC15A5, SNX18, PLN, RAP1GDS1, VIM, ZYX, ANK3, RABEP1, SLC39A10, LMBR1, ACSL5, PARD3, RAD54L, STRN3,
ZZZ3, SCAF11, SNX16, FAM234A, RALGAPA2, DNAJC10, FASN, SATB2, FLCN, CHCHD3, CAPN6, CTC1, VKORC1L1, ANKRD42, GPR4, CHP1, KTI12, RCAN1, PARP12, PUM1, PTPRB, MAPK1IP1L, STK17B

Gene set: SALL4-18804426-XEN-mouse
Study: PMID:18804426
